Organism: Homo sapiens
Source: Enrichr library Virus-Host PPI P-HIPSTer 2020
Set type: human proteins that interact, or are predicted to interact, with a virus or viral protein
Resource: http://phipster.org/

Genes (40):
APP ARHGEF4 B2M BRCA1 CCNB1 CD8A DPPA5 EGFR ELAVL1 EZR FN1 GRB2 HNRNPK IGF2BP1 IGF2BP3 ITGA4 LILRB2 MSN OOEP PCBP1 PCBP2 PDIA2 PFAS RAD23B RB1
RBL1 RBL2 SMAD3 SQSTM1 SRC SUMO1 SUMO2 TARS1 TP53 TRIM28 TXN UBC UBD VARS1 VCAM1

Set: Human papillomavirus type 69 E7
